# cardiolipin dehydrogenase (NAD+) activity

Organism: Mus musculus
Source: Gene Ontology annotations
Aspect: molecular function
Evidence codes: ISO sequence orthology

Catalysis of the reaction: a cardiolipin + NAD+ = a diphosphatidylglycerone + NADH + H+.

Genes annotated directly (1):
- Hsd17b10 (hydroxysteroid (17-beta) dehydrogenase 10): enables, ISO

Identifier: GO:0160241
Parent terms: is a oxidoreductase activity, acting on the CH-OH group of donors, NAD or NADP as acceptor
